# double outlet right ventricle

Organism: Drosophila melanogaster
Source: Alliance of Genome Resources disease annotations
Evidence codes: IEA electronic annotation

Incomplete transposition of the great vessels in which both the AORTA and the PULMONARY ARTERY arise from the RIGHT VENTRICLE. The only outlet of the LEFT VENTRICLE is a large ventricular septal defect (VENTRICULAR SEPTAL DEFECTS or VSD). The various subtypes are classified by the location of the septal defect, such as subaortic, subpulmonary, or noncommitted.

Associated genes (6):
- Nep3 (Neprilysin 3): implicated via orthology, IEA based on Ece1 (Mmu)
- Nepl12 (Neprilysin-like 12): implicated via orthology, IEA based on Ece1 (Mmu)
- Nepl14 (Neprilysin-like 14): implicated via orthology, IEA based on Ece1 (Mmu)
- Nepl19 (Neprilysin-like 19): implicated via orthology, IEA based on Ece1 (Mmu)
- Nepl7 (Neprilysin-like 7): implicated via orthology, IEA based on Ece1 (Mmu)
- tup (tailup): implicated via orthology, IEA based on ISL1 (Hsa)

Identifier: DOID:6406
Synonyms: dextrotransposition of aorta; Double Outlet Right Ventricle, Noncommitted VSD; Double Outlet Right Ventricle, Subaortic VSD; Double Outlet Right Ventricle, Subpulmonary VSD; double outlet right ventricle with subpulmonary ventricular septal defect; Taussig Bing Anomaly
Parent terms: is a dextro-looped transposition of the great arteries; is a ventricular septal defect
